Organism: Rattus norvegicus
Source: Gene Ontology annotations
Aspect: molecular function
Evidence codes: IEA electronic annotation; ISO sequence orthology; ISS sequence or structural similarity

Genes annotated directly (2):
- Ank3 (ankyrin 3): enables, ISS; ISO
- Sorl1 (sortilin related receptor 1): enables, IEA; ISO

Further genes annotated to more specific terms (21):
- ENSRNOG00000064831
- Pex14 (peroxisomal biogenesis factor 14)
- Tmed10 (transmembrane p24 trafficking protein 10)
- Timm17a (translocase of inner mitochondrial membrane 17A)
- Tomm22 (translocase of outer mitochondrial membrane 22)
- Sec61a2 (SEC61 translocon subunit alpha 2)
- Bloc1s3 (biogenesis of lysosomal organelles complex-1, subunit 3)
- Pex13 (peroxisomal biogenesis factor 13)
- Sec61gl4 (SEC61 translocon subunit gamma like 4)
- Tomm40l (translocase of outer mitochondrial membrane 40 like)
- Tomm70 (translocase of outer mitochondrial membrane 70)
- Timm17b (translocase of inner mitochondrial membrane 17b)
- Sec61gl2 (Sec61 translocon subunit gamma like 2)
- Timm22 (translocase of inner mitochondrial membrane 22)
- Tomm40 (translocase of outer mitochondrial membrane 40)
- Abca1 (ATP binding cassette subfamily A member 1)
- Timm23 (translocase of inner mitochondrial membrane 23)
- Sec61a1 (SEC61 translocon subunit alpha 1)
- Sec61g (Sec61 translocon subunit gamma)
- Tomm20 (translocase of outer mitochondrial membrane 20)
- Sec61gl5 (SEC61 translocon subunit gamma like 5)

GO term: protein transporter activity
Directly binding to a specific protein and delivering it to a specific cellular location.
Identifier: GO:0140318
Parent terms: is a transporter activity
Child terms with annotated genes: transmembrane protein transporter activity (21)
